EIF3A
Homo sapiens, Harmonizome dataset Pathway Commons Protein-Protein Interactions

eukaryotic translation initiation factor 3, subunit A.  (NCBI Entrez Gene Database, 8661)

Link: http://www.ncbi.nlm.nih.gov/gene/8661
Set type: interacting protein
Association: protein-protein associations from low-throughput or high-throughput protein-protein interaction data
Measurement: association by data aggregation

Genes (1514):
A1CF, AAK1, AARS1, ABCD3, ABCE1, ABCF1, ABT1, ACACA, ACAT1, ACLY, ACO2, ACOT8, ACOT9, ACOX1, ACP1, ACSM3, ACTC1, ACTL6A, ACTN4, ACTR2, ACTR3, ADAMTSL4, ADD1, ADD3, ADGRB1,
AFDN, AGBL1, AGO1, AGO3, AGRN, AHCY, AHCYL1, AHCYL2, AHNAK, AIFM1, AIMP1, AIMP2, AK2, AKAP1, AKAP8, AKAP9, AKR7A2, ALB, ALDH18A1, ALDH2, ALDH3A2, ALDH7A1, ALDOA, ALKBH5, ALMS1,
ALYREF, ANAPC1, ANAPC2, ANKHD1, ANKRD17, ANKZF1, ANP32A, ANP32B, ANXA1, ANXA2, AP2A1, AP2B1, AP2M1, AP2S1, AP3M1, APC, APEX1, API5, APOB, APOE, APRT, AQR, ARCN1, ARF5, ARFGEF2,
ARG1, ARHGEF10, ARHGEF12, ARHGEF2, ARL2, ARNT, ARPC3, ARPC5, ARRB1, ARRB2, ASAH1, ASCC2, ASCC3, ASF1A, ASF1B, ASPH, ATAD3A, ATG12, ATIC, ATP2A2, ATP5F1A, ATP5F1B, ATP5F1C, ATP5F1D, ATP5ME,
ATP5PB, ATP5PD, ATP5PO, ATXN2L, AUH, AURKA, AURKB, AZI2, BBS1, BBS4, BCAP31, BCAS2, BCLAF1, BCR, BEND3, BICD2, BLVRB, BMP2K, BMS1, BOLA2, BOP1, BUB3, BUD23, BUD31, BYSL,
C11orf58, C19orf53, C1QBP, CACNA1A, CACYBP, CAD, CALCOCO2, CALD1, CALR, CAMK1D, CAMK2D, CAMK2G, CAMKK2, CAPN1, CAPNS1, CAPRIN1, CAPZA1, CAPZB, CARM1, CAT, CAVIN1, CAVIN3, CBL, CBR1, CBR3,
CBX3, CCAR1, CCDC124, CCDC86, CCDC88C, CCNT1, CCT2, CCT3, CCT4, CCT5, CCT6A, CCT7, CCT8, CD2AP, CD81, CD8A, CDC42, CDC5L, CDK1, CDK2, CDK2AP1, CDK3, CDKN2A, CELF1, CELF2,
CFAP410, CFL1, CHCHD1, CHCHD2, CHCHD3, CHD3, CHD4, CHERP, CHLSN, CHMP2A, CHMP4B, CHTF18, CIRBP, CKAP4, CKAP5, CLIC1, CLPB, CLTA, CLTC, CMAS, CNBP, CNOT1, CNP, COASY, COBLL1,
COL17A1, COL8A1, COLGALT1, COPA, COPB1, COPB2, COPE, CORO1C, CPSF1, CPSF2, CPSF3, CPSF6, CPSF7, CPT1A, CRKL, CRTAP, CRYBG1, CSDE1, CSE1L, CSNK1A1, CSNK2A1, CSNK2A2, CSNK2B, CSTF1, CSTF2,
CSTF3, CTCF, CTNND1, CTSB, CTSD, CTSH, CUL4B, CWF19L1, CYCS, DAP3, DARS1, DARS2, DAZAP1, DBN1, DBR1, DCAF1, DCD, DDA1, DDB1, DDOST, DDR1, DDRGK1, DDX1, DDX17, DDX18,
DDX20, DDX21, DDX23, DDX27, DDX28, DDX39B, DDX3X, DDX3Y, DDX42, DDX46, DDX47, DDX5, DDX50, DDX54, DDX55, DDX56, DDX6, DECR1, DECR2, DHCR24, DHRS2, DHX15, DHX16, DHX30, DHX38,
DHX57, DHX8, DHX9, DIAPH1, DIS3, DISC1, DKC1, DLAT, DLST, DMWD, DNAH1, DNAJC10, DNAJC13, DNAJC7, DNAJC9, DNM2, DNMT1, DOHH, DOK1, DPY30, DRG1, DSC1, DSG1, DSP, DST,
DTX1, DTYMK, DUS3L, DYNC1H1, DYNC1I2, DYNC1LI1, DYNC1LI2, DYNLL1, E2F1, EBNA1BP2, ECPAS, EDC4, EEA1, EED, EEF1A1P5, EEF1A2, EEF1B2, EEF1D, EEF1E1, EEF1G, EEF2, EFTUD2, EGFR, EHHADH, EIF1,
EIF1AX, EIF1B, EIF2A, EIF2S1, EIF2S2, EIF2S3, EIF3B, EIF3C, EIF3CL, EIF3D, EIF3E, EIF3F, EIF3G, EIF3H, EIF3I, EIF3J, EIF3K, EIF3L, EIF3M, EIF4A1, EIF4A2, EIF4A3, EIF4B, EIF4E, EIF4E2,
EIF4EBP1, EIF4EBP3, EIF4ENIF1, EIF4G1, EIF4G2, EIF4G3, EIF4H, EIF5, EIF5B, ELAVL1, EMD, EMG1, EML3, EML4, ENO1, EPB41, EPB41L1, EPB41L2, EPN1, EPPK1, EPRS1, EPS15, EPS15L1, ERH, ERI1,
ERLIN1, ESD, ESF1, ESYT1, ESYT2, ETF1, ETFA, ETS1, EWSR1, EXOSC10, EXOSC4, EXOSC5, EXOSC6, EZR, FAF1, FAM120A, FAM151B, FAR1, FARP1, FARSB, FASN, FASTKD2, FBL, FBXO22, FBXO32,
FBXO6, FBXW7, FECH, FEN1, FER, FERMT3, FGFBP1, FHOD1, FIP1L1, FKBP4, FLAD1, FLCN, FLG2, FLII, FLNA, FLNB, FLNC, FLOT1, FMR1, FN1, FNIP1, FNTA, FOXC1, FSCN1, FUBP1,
FUBP3, FUS, FXR1, G3BP1, G3BP2, GABARAPL2, GAK, GALK1, GANAB, GAPDH, GAR1, GART, GCA, GCN1, GEMIN4, GEMIN5, GLMN, GLRX3, GMPS, GNA13, GNAI3, GNAL, GNB1L, GNL2, GNL3,
GOLGA1, GOLGA2, GOLGA7, GOLGB1, GP1BB, GPATCH4, GPC4, GPKOW, GPN1, GPN3, GPRC5A, GRB2, GRB7, GRK5, GRWD1, GSK3A, GSK3B, GSN, GSTK1, GSTO1, GSTP1, GTF2B, GTF2E1, GTF2E2, GTF2I,
GTF3C1, GTF3C2, GTF3C3, GTF3C4, GTF3C5, GTPBP1, GTPBP10, GTPBP4, GUF1, GVINP1, GYS1, H1-0, H1-1, H1-10, H1-2, H1-3, H1-4, H1-5, H2AJ, H2BC13, H2BC15, H2BC21, H3-3A, H3-4, H4C6,
HACD3, HADH, HADHA, HADHB, HARS1, HARS2, HBA2, HBE1, HBG1, HBG2, HBZ, HDAC1, HDAC2, HDAC6, HDLBP, HEATR1, HEBP1, HECTD1, HERC2, HEXIM1, HEXIM2, HIP1, HIP1R, HK2, HKDC1,
HMGA1, HMGB1, HMGB2, HMGB3, HNF4A, HNRNPA0, HNRNPA1, HNRNPA2B1, HNRNPA3, HNRNPAB, HNRNPC, HNRNPD, HNRNPDL, HNRNPF, HNRNPH1, HNRNPH3, HNRNPK, HNRNPL, HNRNPLL, HNRNPM, HNRNPR, HNRNPU, HNRNPUL1, HNRNPUL2, HP1BP3,
HPSE, HRNR, HS2ST1, HSD17B10, HSD17B4, HSDL2, HSP90AA1, HSP90AB1, HSP90B1, HSPA1B, HSPA4, HSPA5, HSPA6, HSPA8, HSPA9, HSPB1, HSPD1, HSPE1, HSPH1, HTATSF1, IARS1, ICAM1, IDH3A, IDS, IFI16,
IFT122, IGF2BP1, IGF2BP2, IGF2BP3, IGF2R, IGHG1, IGSF8, IK, IKBKE, ILF2, ILF3, IMMT, IMP3, IMPDH2, INPPL1, INTS6, IPO5, IPO7, IQGAP1, IST1, ITCH, ITGA4, ITGA5, ITGB4, ITSN2,
IWS1, JUP, KARS1, KCNAB1, KCNAB2, KCTD12, KDM1A, KDM4A, KHDRBS1, KHSRP, KIDINS220, KIF2A, KIF2C, KIFC1, KLB, KPNA2, KPNB1, KRT1, KRT10, KRT13, KRT14, KRT15, KRT16, KRT17, KRT18,
KRT19, KRT2, KRT4, KRT5, KRT6A, KRT6B, KRT7, KRT73, KRT77, KRT78, KRT8, KRT80, KRT9, KTN1, LAD1, LAMA5, LAMB2, LAMTOR5, LARP1, LARP1B, LARP4, LARP4B, LARS1, LDHA, LDHB,
LGALS1, LGALS3BP, LGR4, LIG3, LIMA1, LIMD1, LIN7C, LMNA, LMNB1, LONP1, LRP1, LRPPRC, LRRC47, LRRC59, LSG1, LSM1, LSM12, LSM14A, LSM14B, LSM2, LSM3, LSM4, LSM6, LSM7, LTA4H,
LUC7L, LUC7L2, LUC7L3, LYAR, LYPLA1, LYPLA2, LYZ, MACF1, MACROD1, MACROH2A1, MAGT1, MAMDC2, MAP1B, MAP1LC3A, MAP1S, MAP3K11, MAP4, MAP4K4, MAPK1, MAPK14, MAPK8, MAPRE1, MARCKS, MARCKSL1, MARK1,
MARK2, MARK3, MARK4, MARS1, MATR3, MBD2, MBD3, MBNL1, MCC, MCL1, MCM2, MCM3, MCM4, MCM5, MCM6, MCM7, MDN1, ME2, MED1, MELK, MEMO1, MET, METTL1, MGME1, MICU1,
MICU2, MIF, MLEC, MOGS, MPG, MPHOSPH10, MPO, MRE11, MRM1, MRPL11, MRPL12, MRPL15, MRPL17, MRPL18, MRPL19, MRPL40, MRPL41, MRPL43, MRPL46, MRPL48, MRPL9, MRPS11, MRPS12, MRPS14, MRPS15,
MRPS16, MRPS17, MRPS18B, MRPS18C, MRPS2, MRPS22, MRPS23, MRPS26, MRPS27, MRPS28, MRPS31, MRPS34, MRPS35, MRPS7, MRPS9, MRTO4, MSH2, MSH6, MSMO1, MTA2, MTDH, MTFMT, MTHFD1, MTHFD1L, MTREX,
MVP, MYBBP1A, MYCBP2, MYH10, MYH11, MYH9, MYL12A, MYL6, MYO18A, NAA15, NAA38, NACA, NAF1, NAP1L1, NAP1L4, NAPA, NARS1, NARS2, NASP, NAT10, NCAPD3, NCBP1, NDUFA2, NDUFS1, NDUFS3,
NELFA, NELFB, NELFCD, NELFE, NFAT5, NFATC2IP, NFU1, NHP2, NIP7, NIPSNAP1, NKX1-1, NME1, NME2, NMT1, NOA1, NOB1, NOC2L, NOC3L, NOC4L, NOLC1, NOM1, NONO, NOP10, NOP14, NOP16,
NOP2, NOP53, NOP56, NOP9, NPLOC4, NPM1, NQO1, NQO2, NR4A2, NSRP1, NSUN2, NTPCR, NUAK1, NUCLEOLIN, NUDC, NUDT16, NUDT21, NUFIP2, NUMA1, NUP155, NUP188, NUP210, NUP214, NUP93, NUSAP1,
NXF1, NXN, OBSL1, OSBPL3, OSBPL6, P3H1, P4HB, PA2G4, PABIR2, PABPC1, PABPC4, PABPN1, PAFAH1B3, PAICS, PARN, PARP1, PARP4, PBXIP1, PCBP1, PCBP2, PCM1, PCMT1, PDCD10, PDCD6, PDCD6IP,
PDF, PDHA1, PDHB, PDIA4, PDIA6, PDPK1, PECR, PEG10, PEG3, PELO, PES1, PFAS, PFDN2, PFKL, PFKP, PFN1, PGAM5, PGD, PGGT1B, PGK1, PGM1, PHB1, PHB2, PHF3, PHF5A,
PHGDH, PHLPP1, PHLPP2, PI4KA, PICALM, PIGK, PIK3C2A, PIK3R2, PIM1, PIN1, PIP4K2A, PKLR, PKM, PKN1, PKN2, PKP3, PLCD3, PLEC, PLK1, PLOD1, PLOD3, PLRG1, PMVK, PNO1, PNP,
PNPLA6, POLD1, POLD2, POLD3, POLDIP2, POLDIP3, POLE, POLE3, POLE4, POLR1A, POLR1C, POLR1G, POLR2A, POLR2B, POLR2C, POLR2D, POLR2E, POLR2G, POLR2H, POLR2I, POLR3A, POLR3C, POLR3D, POLRMT, POP1,
POP4, POP5, PPA1, PPIA, PPIB, PPID, PPIG, PPIH, PPIL1, PPIL4, PPL, PPP1CA, PPP1CB, PPP1CC, PPP1R10, PPP1R9A, PPP1R9B, PPP2CB, PPP2R1A, PPT1, PRDX1, PRDX2, PRDX6, PRKAA1, PRKAA2,
PRKAB1, PRKAB2, PRKACA, PRKAG1, PRKAG2, PRKCA, PRKCD, PRKCI, PRKCSH, PRKDC, PRMT1, PRMT5, PRP4K, PRPF19, PRPF3, PRPF31, PRPF4, PRPF6, PRPF8, PRRC2A, PRRC2B, PRRC2C, PSIP1, PSMA1, PSMA2,
PSMA4, PSMA6, PSMA7, PSMB1, PSMB2, PSMB4, PSMC1, PSMC2, PSMC3, PSMC4, PSMC5, PSMC6, PSMD1, PSMD11, PSMD12, PSMD13, PSMD2, PSMD3, PSMD4, PSMD9, PSME3, PSPC1, PTBP1, PTBP3, PTCD3,
PTGES3, PTK2B, PTPN11, PTPN23, PTRH2, PUF60, PUM1, PUM2, PUM3, PUS1, PUS7, PUS7L, PYCR1, PYCR3, QARS, QKI, RAB10, RAB35, RAC1, RAC2, RACK1, RAD21, RAD50, RAD51AP1, RAMAC,
RAN, RANBP1, RANBP2, RANGAP1, RAP1B, RAP2B, RARS1, RARS2, RASAL3, RAVER1, RBBP4, RBBP7, RBM10, RBM12, RBM14, RBM15, RBM17, RBM19, RBM22, RBM26, RBM27, RBM3, RBM39, RBM4, RBM42,
RBMX, RCC1, RCC2, RCN1, RECQL, RFC1, RFC2, RFC3, RFC4, RFC5, RIMBP2, RIOK2, RNF139, RNF2, RNMT, RPA1, RPL10, RPL10A, RPL11, RPL12, RPL13, RPL13A, RPL14, RPL15, RPL17,
RPL18, RPL18A, RPL19, RPL21, RPL22, RPL23, RPL23A, RPL24, RPL26, RPL26L1, RPL27, RPL27A, RPL28, RPL29, RPL3, RPL30, RPL31, RPL32, RPL35, RPL35A, RPL36, RPL36A, RPL37, RPL37A, RPL38,
RPL4, RPL5, RPL6, RPL7, RPL7A, RPL8, RPLP0, RPLP1, RPLP2, RPN1, RPN2, RPP30, RPP38, RPS10, RPS11, RPS12, RPS13, RPS14, RPS15, RPS15A, RPS16, RPS17, RPS18, RPS19, RPS2,
RPS20, RPS21, RPS23, RPS24, RPS25, RPS26, RPS27, RPS27L, RPS28, RPS29, RPS3, RPS3A, RPS4X, RPS4Y1, RPS4Y2, RPS5, RPS6, RPS6KA1, RPS6KA3, RPS6KA4, RPS6KA6, RPS6KB1, RPS7, RPS8, RPS9,
RPSA, RPTOR, RRBP1, RRM2, RRP12, RRS1, RSL1D1, RTCA, RTCB, RTRAF, RUVBL1, RUVBL2, RXRB, S100A10, S100A7, S100A8, S100A9, SACK1H, SAFB2, SAP30, SAR1B, SARS1, SART1, SART3, SCAF11,
SCAF4, SCAP, SCRIB, SDAD1, SDCBP, SDHA, SDHB, SEC24C, SEC31A, SEC31B, SEM1, SEPTIN2, SEPTIN7, SEPTIN9, SERBP1, SERPINB12, SET, SF1, SF3A1, SF3A2, SF3A3, SF3B1, SF3B2, SF3B3, SF3B4,
SF3B5, SFPQ, SFXN1, SGPL1, SHMT2, SHQ1, SIK2, SIK3, SIN3A, SKIC3, SKIC8, SLC1A3, SLC25A3, SLC25A4, SLC25A5, SLC27A2, SLC2A1, SLC3A2, SLIRP, SLTM, SMAD6, SMARCA4, SMARCA5, SMARCAL1, SMARCC1,
SMC2, SMC4, SMCHD1, SMG6, SMU1, SMURF1, SMURF2, SND1, SNRNP200, SNRNP40, SNRNP70, SNRPA, SNRPA1, SNRPB2, SNRPC, SNRPD1, SNRPD2, SNRPD3, SNRPE, SNRPF, SNU13, SNX3, SOX15, SPATS2L, SPR,
SPTAN1, SPTBN1, SQSTM1, SREK1, SRI, SRM, SRP14, SRP9, SRPK1, SRPRA, SRPRB, SRRT, SRSF1, SRSF11, SRSF2, SRSF3, SRSF4, SRSF5, SRSF6, SRSF7, SRSF9, SS18, SSB, SSBP1, SSR4,
SSRP1, STAT5B, STAU1, STIP1, STK10, STK11, STK3, STK33, STK4, STMN1, STOM, STON2, STRAP, SUB1, SUCLA2, SUMO2, SUPT4H1, SUPT5H, SUPT6H, SUPV3L1, SURF4, SYK, SYMPK, SYNCRIP, SYNE1,
TAF1, TAF15, TAGLN2, TANK, TARBP1, TARDBP, TARS1, TARS2, TBC1D15, TBK1, TBKBP1, TBL2, TCEAL1, TCERG1, TCOF1, TCP1, TDRD5, TECR, TFAM, TFB2M, TFCP2, TFE3, TFG, TFPI, TGM3,
THBS1, THOC2, THRAP3, THUMPD1, TIA1, TIAL1, TICAM2, TJP1, TJP2, TMED1, TMED10, TMED2, TMED7, TMED9, TMEM109, TMEM214, TMPO, TNIK, TNK1, TNK2, TNPO1, TNRC6B, TOE1, TOMM34, TOMM40,
TOP1, TOP2A, TOR1AIP2, TOX4, TP53, TP53BP1, TPR, TRA2B, TRAP1, TRIM11, TRIM25, TRIM28, TRIM29, TRMT11, TRMT112, TRMT2A, TRMT6, TRMT61A, TRPS1, TSLIG2, TSLIG3A, TSLIG3B, TSN, TSR1, TTC9C,
TTLL12, TTN, TUBA1A, TUBA1B, TUBA1C, TUBA4A, TUBB, TUBB3, TUBB4B, TUBB6, TUFM, TXN, TYMS, TYSND1, U2AF1, U2AF2, U2SURP, UBA5, UBA52, UBAP2L, UBB, UBC, UBD, UBE2M, UBE2NL,
UBE2O, UBL5, UBR4, UBR5, UCK2, UFC1, UFL1, UFM1, UHRF1, ULK3, UPF1, USP1, USP10, USP11, USP12, USP3, USP34, USP39, USP7, USP9X, UTP14A, UTP18, UTP23, UTP3, UTRN,
VAMP8, VAPA, VARS1, VARS2, VASP, VBP1, VCAM1, VCL, VCP, VDAC1, VDAC2, VIM, VPS26A, VPS35, VTA1, WDR20, WDR36, WDR48, WDR5, WDR6, WDR70, WDTC1, WNK1, WRN, WWOX,
WWP1, WWP2, XAB2, XPO1, XPO5, XRCC1, XRCC5, XRCC6, XRN2, YARS1, YARS2, YBEY, YBX1, YBX3, YES1, YLPM1, YTHDF2, YTHDF3, YWHAB, YWHAE, YWHAG, YWHAQ, YWHAZ, ZBTB2, ZBTB33,
ZC3H11A, ZC3H15, ZC3H4, ZC3HAV1, ZCCHC3, ZCCHC8, ZFP91, ZFR, ZNF326, ZNF639, ZNF787, ZNRD2, ZRANB2, ZYX
